Organism: Gallus gallus
Source: Gene Ontology annotations
Aspect: molecular function
Evidence codes: EXP inferred from experiment; IBA biological aspect of ancestor; IDA direct assay; IEA electronic annotation

Genes annotated directly (1):
- OTC: enables, IDA PMID:6418730; EXP PMID:7332529; IEA; IBA

GO term: ornithine carbamoyltransferase activity
Catalysis of the reaction: carbamoyl phosphate + L-ornithine = phosphate + L-citrulline.
Identifier: GO:0004585
Parent terms: is a carboxyl- or carbamoyltransferase activity
